Curated gene-disease associations, Comparative Toxicogenomics Database
Organism: Homo sapiens
Each line gives the genes, then the name.

PIGA (OMIM 300868) -> MULTIPLE CONGENITAL ANOMALIES-HYPOTONIA-SEIZURES SYNDROME 2
PIGT (OMIM 615398) -> MULTIPLE CONGENITAL ANOMALIES-HYPOTONIA-SEIZURES SYNDROME 3
PRLR (OMIM 615554) -> MULTIPLE FIBROADENOMAS OF THE BREAST
B3GAT3 (OMIM 245600); CHST3 (OMIM 245600) -> MULTIPLE JOINT DISLOCATIONS, SHORT STATURE, AND CRANIOFACIAL DYSMORPHISM WITH OR WITHOUT CONGENITAL HEART DEFECTS
BOLA3 (OMIM 614299) -> MULTIPLE MITOCHONDRIAL DYSFUNCTIONS SYNDROME 2 WITH HYPERGLYCINEMIA
CHRNA1 (OMIM 253290); CHRND (OMIM 253290); CHRNG (OMIM 253290) -> MULTIPLE PTERYGIUM SYNDROME, LETHAL TYPE
NOG (OMIM 186500) -> MULTIPLE SYNOSTOSES SYNDROME 1
FKRP (PMID 29571322); MSTN (OMIM 614160) -> MUSCLE HYPERTROPHY
LIMS2 (OMIM 616827) -> MUSCULAR DYSTROPHY, AUTOSOMAL RECESSIVE, WITH CARDIOMYOPATHY AND TRIANGULAR TONGUE
TRIP4 (OMIM 617066) -> MUSCULAR DYSTROPHY, CONGENITAL, DAVIGNON-CHAUVEAU TYPE
INPP5K (OMIM 617404) -> MUSCULAR DYSTROPHY, CONGENITAL, WITH CATARACTS AND IMPAIRED INTELLECTUAL DEVELOPMENT
PLEC (OMIM 613723) -> MUSCULAR DYSTROPHY, LIMB-GIRDLE, AUTOSOMAL RECESSIVE 17
TRAPPC11 (OMIM 615356) -> MUSCULAR DYSTROPHY, LIMB-GIRDLE, AUTOSOMAL RECESSIVE 18
POGLUT1 (OMIM 617232) -> MUSCULAR DYSTROPHY, LIMB-GIRDLE, AUTOSOMAL RECESSIVE 21
POPDC1 (OMIM 616812) -> MUSCULAR DYSTROPHY, LIMB-GIRDLE, AUTOSOMAL RECESSIVE 25
POMT1 (OMIM 613155) -> MUSCULAR DYSTROPHY-DYSTROGLYCANOPATHY (CONGENITAL WITH IMPAIRED INTELLECTUAL DEVELOPMENT), TYPE B, 1
GMPPB (OMIM 615351) -> MUSCULAR DYSTROPHY-DYSTROGLYCANOPATHY (CONGENITAL WITH IMPAIRED INTELLECTUAL DEVELOPMENT), TYPE B, 14
POMT2 (OMIM 613156) -> MUSCULAR DYSTROPHY-DYSTROGLYCANOPATHY (CONGENITAL WITH IMPAIRED INTELLECTUAL DEVELOPMENT), TYPE B, 2
POMGNT1 (OMIM 613151) -> MUSCULAR DYSTROPHY-DYSTROGLYCANOPATHY (CONGENITAL WITH IMPAIRED INTELLECTUAL DEVELOPMENT), TYPE B, 3
LARGE1 (OMIM 608840) -> MUSCULAR DYSTROPHY-DYSTROGLYCANOPATHY (CONGENITAL WITH IMPAIRED INTELLECTUAL DEVELOPMENT), TYPE B, 6
FKRP (OMIM 606612) -> MUSCULAR DYSTROPHY-DYSTROGLYCANOPATHY (CONGENITAL WITH OR WITHOUT IMPAIRED INTELLECTUAL DEVELOPMENT), TYPE B, 5
FKTN (OMIM 613152) -> MUSCULAR DYSTROPHY-DYSTROGLYCANOPATHY (CONGENITAL WITHOUT IMPAIRED INTELLECTUAL DEVELOPMENT), TYPE B, 4
POMT1 (OMIM 609308) -> MUSCULAR DYSTROPHY-DYSTROGLYCANOPATHY (LIMB-GIRDLE), TYPE C, 1
POMK (OMIM 616094) -> MUSCULAR DYSTROPHY-DYSTROGLYCANOPATHY (LIMB-GIRDLE), TYPE C, 12
GMPPB (OMIM 615352) -> MUSCULAR DYSTROPHY-DYSTROGLYCANOPATHY (LIMB-GIRDLE), TYPE C, 14
POMT2 (OMIM 613158) -> MUSCULAR DYSTROPHY-DYSTROGLYCANOPATHY (LIMB-GIRDLE), TYPE C, 2
POMGNT1 (OMIM 613157) -> MUSCULAR DYSTROPHY-DYSTROGLYCANOPATHY (LIMB-GIRDLE), TYPE C, 3
FKTN (OMIM 611588) -> MUSCULAR DYSTROPHY-DYSTROGLYCANOPATHY (LIMB-GIRDLE), TYPE C, 4
FKRP (OMIM 607155) -> MUSCULAR DYSTROPHY-DYSTROGLYCANOPATHY (LIMB-GIRDLE), TYPE C, 5
CRPPA (OMIM 616052) -> MUSCULAR DYSTROPHY-DYSTROGLYCANOPATHY (LIMB-GIRDLE), TYPE C, 7
DAG1 (OMIM 613818) -> MUSCULAR DYSTROPHY-DYSTROGLYCANOPATHY (LIMB-GIRDLE), TYPE C, 9
MYD88 (OMIM 612260) -> MYD88 Deficiency
DDX41 (OMIM 616871) -> MYELOPROLIFERATIVE/LYMPHOPROLIFERATIVE NEOPLASMS, FAMILIAL (MULTIPLE TYPES), SUSCEPTIBILITY TO
MYH9 (PMID 10973259, 11590545, 12621333) -> MYH9-Related Disorders
TBC1D24 (OMIM 605021) -> MYOCLONIC EPILEPSY, FAMILIAL INFANTILE
SLC6A1 (OMIM 616421) -> MYOCLONIC-ATONIC EPILEPSY
NOL3 (OMIM 614937) -> MYOCLONUS, FAMILIAL, 1
KIF5A (OMIM 617235) -> MYOCLONUS, INTRACTABLE, NEONATAL
AMPD1 (OMIM 615511) -> MYOPATHY DUE TO MYOADENYLATE DEAMINASE DEFICIENCY
MICU1 (OMIM 615673) -> MYOPATHY WITH EXTRAPYRAMIDAL SIGNS
